Gene set: KEGG_MEDICUS_REFERENCE_DOPAMINE_METABOLISM_IN_ASTROCYTE
Species: Homo sapiens
Database: MSigDB 2026.2.Hs, KEGG MEDICUS pathways
Description: Pathway Definition from KEGG: Dopamine -- (COMT,LRTOMT) >> MAO >> ADH -> HVA. Dopamine metabolism in astrocyte. Pathway ID: N01918. Pathway type: Reference. Pathway class: nt06544 Neuroactive ligand signaling.
Exact source: N01918

Members (7):
ALDH3A1, ALDH3B1, ALDH3B2, COMT, LRTOMT, MAOA, MAOB
